Phenotype: organism osmotic stress resistant
Species: Caenorhabditis elegans
Database: WormBase phenotype annotations
Description: Animals exhibit resistance to osmotic stress compared to that observed in control animals.
Identifier: WBPhenotype:0002280
Parent terms: is a organism osmotic stress response variant

Genes whose perturbation gives this phenotype (14):
- dpy-7 (Cuticle collagen dpy-7): (RNAi) WBPaper00053771
- fos-1 (Transcription factor fos-1): (allele) WBPaper00046151; (RNAi) WBPaper00046151
- ctl-1 (Catalase-2): (allele) WBPaper00041478
- dpy-10 (Cuticle collagen dpy-10): (RNAi) WBPaper00053771
- ctl-3 (Catalase): (allele) WBPaper00041478
- Y54G11A.24: (allele) WBPaper00041478
- T14B4.19 (Tantalus domain-containing protein): (RNAi) WBPaper00053771
- Y54G11A.22: (allele) WBPaper00041478
- daf-2 (Insulin-like receptor subunit beta;Protein kinase domain-containing protein;receptor protein-tyrosine kinase): (allele) WBPaper00032396
- dpy-3 (Nematode cuticle collagen N-terminal domain-containing protein): (RNAi) WBPaper00053771
- ctl-2 (Peroxisomal catalase 1): (allele) WBPaper00041478
- kgb-1 (GLH-binding kinase 1): (allele) WBPaper00046151; (RNAi) WBPaper00046151
- dpy-2 (Cuticle collagen dpy-2): (RNAi) WBPaper00053771
- flcn-1 (Folliculin;Folliculin DENN domain-containing protein;UDENN FLCN/SMCR8-type domain-containing protein): (allele) WBPaper00048631
